DNA binding, bending
Mus musculus, Gene Ontology annotations

The activity of binding selectively and non-covalently to and distorting the original structure of DNA, typically a straight helix, into a bend, or increasing the bend if the original structure was intrinsically bent due to its sequence.

Identifier: GO:0008301
Synonyms: DNA bending activity; DNA bending involving DNA binding
Parent terms: is a DNA binding
Child terms with annotated genes: sequence-specific DNA binding, bending (1); non-sequence-specific DNA binding, bending (3)
Aspect: molecular function
Evidence codes: EXP inferred from experiment; IDA direct assay; IEA electronic annotation; ISO sequence orthology; ISS sequence or structural similarity; NAS non-traceable author statement

Genes annotated directly (15):
- Foxc1 (forkhead box C1): enables, ISS; IEA; ISO; ISO PMID:7957066
- Foxd1 (forkhead box D1): enables, IEA; ISO; ISO PMID:7957066
- Gata1 (GATA binding protein 1): enables, IDA PMID:21436399
- Hhex (hematopoietically expressed homeobox): enables, ISO
- Hmga1 (high mobility group AT-hook 1): enables, ISO
- Hmga2 (high mobility group AT-hook 2): enables, ISS; ISO
- Hmgb1 (high mobility group box 1): enables, ISS; ISO; IEA
- Hmgb2 (high mobility group box 2): enables, ISS; IEA; ISO
- Hmgb3 (high mobility group box 3): enables, ISS
- Lef1 (lymphoid enhancer binding factor 1): enables, EXP PMID:15236581; IDA PMID:7774816
- Sry (sex determining region of Chr Y): enables, IDA PMID:7774816
- Terf1 (telomeric repeat binding factor 1): enables, IEA; ISO
- Top1 (topoisomerase (DNA) I): enables, ISO
- Top2a (topoisomerase (DNA) II alpha): enables, ISS; IEA; ISO
- Trex1 (three prime repair exonuclease 1): enables, IDA PMID:25848017

Complexes and other annotated entities (31):
- Brain-specific SWI/SNF ATP-dependent chromatin remodeling complex, ARID1A-SMARCA4 variant: enables, NAS PMID:12110891
- Muscle cell-specific SWI/SNF ATP-dependent chromatin remodeling complex, ACTL6A-ARID1A-SMARCA4 variant: enables, NAS PMID:12110891
- Brain-specific SWI/SNF ATP-dependent chromatin remodeling complex, ARID1A-SMARCA2 variant: enables, NAS PMID:12110891
- Neural progenitor-specific SWI/SNF ATP-dependent chromatin remodeling complex, ARID1B-SMARCA2 variant: enables, NAS PMID:12110891
- Muscle cell-specific SWI/SNF ATP-dependent chromatin remodeling complex, ACTL6A-ARID1B-SMARCA4 variant: enables, NAS PMID:12110891
- SWI/SNF ATP-dependent chromatin remodeling complex, ACTL6B-ARID1A-SMARCA4 variant: enables, NAS PMID:12110891
- SWI/SNF ATP-dependent chromatin remodeling complex, ACTL6A-ARID1A-SMARCA2 variant: enables, NAS PMID:12110891
- Neuron-specific SWI/SNF ATP-dependent chromatin remodeling complex, ARID1A-SMARCA2 variant: enables, NAS PMID:12110891
- Muscle cell-specific SWI/SNF ATP-dependent chromatin remodeling complex, ACTL6A-ARID1B-SMARCA2 variant: enables, NAS PMID:12110891
- Brain-specific SWI/SNF ATP-dependent chromatin remodeling complex, ARID1B-SMARCA2 variant: enables, NAS PMID:12110891
- Embryonic stem cell-specific SWI/SNF ATP-dependent chromatin remodeling complex: enables, NAS PMID:12110891
- Muscle cell-specific SWI/SNF ATP-dependent chromatin remodeling complex, ACTL6B-ARID1B-SMARCA4 variant: enables, NAS PMID:12110891
- SWI/SNF ATP-dependent chromatin remodeling complex, ACTL6A-ARID1B-SMARCA4 variant: enables, NAS PMID:12110891
- Neural progenitor-specific SWI/SNF ATP-dependent chromatin remodeling complex, ARID1A-SMARCA4 variant: enables, NAS PMID:12110891
- Muscle cell-specific SWI/SNF ATP-dependent chromatin remodeling complex, ACTL6B-ARID1B-SMARCA2 variant: enables, NAS PMID:12110891
- Neuron-specific SWI/SNF ATP-dependent chromatin remodeling complex, ARID1A-SMARCA4 variant: enables, NAS PMID:12110891
- SWI/SNF ATP-dependent chromatin remodeling complex, ACTL6B-ARID1A-SMARCA2 variant: enables, NAS PMID:12110891
- Neural progenitor-specific SWI/SNF ATP-dependent chromatin remodeling complex, ARID1A-SMARCA2 variant: enables, NAS PMID:12110891
- Muscle cell-specific SWI/SNF ATP-dependent chromatin remodeling complex, ACTL6B-ARID1A-SMARCA2 variant: enables, NAS PMID:12110891
- Neural progenitor-specific SWI/SNF ATP-dependent chromatin remodeling complex, ARID1B-SMARCA4 variant: enables, NAS PMID:12110891
- Neuron-specific SWI/SNF ATP-dependent chromatin remodeling complex, ARID1B-SMARCA4 variant: enables, NAS PMID:12110891
- Polybromo-associated SWI/SNF ATP-dependent chromatin remodeling complex, ACTL6A variant: enables, NAS PMID:12110891
- Muscle cell-specific SWI/SNF ATP-dependent chromatin remodeling complex, ACTL6B-ARID1A-SMARCA4 variant: enables, NAS PMID:12110891
- SWI/SNF ATP-dependent chromatin remodeling complex, ACTL6B-ARID1B-SMARCA2 variant: enables, NAS PMID:12110891
- Brain-specific SWI/SNF ATP-dependent chromatin remodeling complex, ARID1B-SMARCA4 variant: enables, NAS PMID:12110891
- Neuron-specific SWI/SNF ATP-dependent chromatin remodeling complex, ARID1B-SMARCA2 variant: enables, NAS PMID:12110891
- Muscle cell-specific SWI/SNF ATP-dependent chromatin remodeling complex, ACTL6A-ARID1A-SMARCA2 variant: enables, NAS PMID:12110891
- SWI/SNF ATP-dependent chromatin remodeling complex, ACTL6B-ARID1B-SMARCA4 variant: enables, NAS PMID:12110891
- Polybromo-associated SWI/SNF ATP-dependent chromatin remodeling complex, ACTL6B variant: enables, NAS PMID:12110891
- SWI/SNF ATP-dependent chromatin remodeling complex, ACTL6A-ARID1A-SMARCA4 variant: enables, NAS PMID:12110891
- SWI/SNF ATP-dependent chromatin remodeling complex, ACTL6A-ARID1B-SMARCA2 variant: enables, NAS PMID:12110891

Further genes annotated to more specific terms (3):
- Cebpg (CCAAT/enhancer binding protein gamma)
- Parp1 (poly (ADP-ribose) polymerase family, member 1)
- Sap30l (SAP30-like)
